GOBP_RESPONSE_TO_X_RAY
Homo sapiens, MSigDB 2026.2.Hs, GO biological process

response to X-ray

Exact source: GO:0010165

Members (20):
ATM, BLM, BRCC3, CASP3, CCND1, GATA3, IKBIP, KARS1, LCN2, LIG4, MSH2, NIPBL, NUCKS1, PRAP1, RAD51, SFRP1, SFRP2, XRCC4, XRCC6, XRRA1
